Organism: Mus musculus
Source: Enrichr library MGI Mammalian Phenotype 2017
Set type: genes associated with a phenotype

Genes (46):
- Evl (Ena-vasodilator stimulated phosphoprotein)
- Dock2 (dedicator of cyto-kinesis 2)
- Nedd9 (neural precursor cell expressed, developmentally down-regulated gene 9)
- Cdh5 (cadherin 5)
- Nkx2-3 (NK2 homeobox 3)
- Coro1a (coronin, actin binding protein 1A)
- St3gal4 (ST3 beta-galactoside alpha-2,3-sialyltransferase 4)
- S1pr1 (sphingosine-1-phosphate receptor 1)
- Ppbp (pro-platelet basic protein)
- Cd44 (CD44 antigen)
- Ccr2 (C-C motif chemokine receptor 2)
- Sell (selectin, lymphocyte)
- Icam1 (intercellular adhesion molecule 1)
- Gpsm3 (G-protein signalling modulator 3 (AGS3-like, C. elegans))
- Tlr2 (toll-like receptor 2)
- Parp1 (poly (ADP-ribose) polymerase family, member 1)
- Rassf5 (Ras association (RalGDS/AF-6) domain family member 5)
- Esam (endothelial cell-specific adhesion molecule)
- Selp (selectin, platelet)
- Rock1 (Rho-associated coiled-coil containing protein kinase 1)
- Cxcl13 (C-X-C motif chemokine ligand 13)
- Adora2b (adenosine A2b receptor)
- Ccr7 (C-C motif chemokine receptor 7)
- Chst2 (carbohydrate sulfotransferase 2)
- Gcnt1 (glucosaminyl (N-acetyl) transferase 1, core 2)
- Sgpl1 (sphingosine phosphate lyase 1)
- Itgam (integrin alpha M)
- Tlr9 (toll-like receptor 9)
- Diaph1 (diaphanous related formin 1)
- Tbx21 (T-box 21)
- Spp1 (secreted phosphoprotein 1)
- Ctsc (cathepsin C)
- Itgb7 (integrin beta 7)
- Stk4 (serine/threonine kinase 4)
- Chst4 (carbohydrate sulfotransferase 4)
- Fut7 (fucosyltransferase 7)
- Cttn (cortactin)
- Cxcr5 (C-X-C motif chemokine receptor 5)
- Tlr5 (toll-like receptor 5)
- Itgb2 (integrin beta 2)
- Rap1a (Rap1a member of RAS oncogene family)
- Ltb4r1 (leukotriene B4 receptor 1)
- Vim (vimentin)
- Aoc3 (amine oxidase, copper containing 3)
- Itga4 (integrin alpha 4)
- Stat6 (signal transducer and activator of transcription 6)

Gene set: MP:0003156 abnormal leukocyte migration
